Organism: Xenopus tropicalis
Source: Gene Ontology annotations
Aspect: biological process
Evidence codes: IEA electronic annotation

Genes annotated directly (1):
- bhmt (betaine--homocysteine S-methyltransferase): acts upstream of or within, IEA

GO term: amino-acid betaine catabolic process
The chemical reactions and pathways resulting in the breakdown of any betaine, the N-trimethyl derivative of an amino acid.
Identifier: GO:0006579
Synonyms: betaine breakdown; betaine catabolic process; betaine catabolism; betaine degradation
Parent terms: is a amino-acid betaine metabolic process; is a modified amino acid catabolic process
